Organism: Arabidopsis thaliana
Source: Gene Ontology annotations
Aspect: cellular component
Evidence codes: IBA biological aspect of ancestor; IDA direct assay

Genes annotated directly (3):
- AT1G50120 (immunoglobulin): colocalizes with, IDA PMID:30413616
- GC1: is active in, IBA
- GC2 (golgin Putative 2): is active in, IBA

Further genes annotated to more specific terms (218):
XT1, AT1G31850, VSR3, AT5G53340, LCV1, ERD3, FUT7, FUT5, AT4G31350, GAE4, AT1G04430, EMP1, GAUT3, AT1G29790, AT3G07950, FUT9, AT1G67410, AT3G22845, GUT1, AT-P4H-1, PRA1.B2, APY1, AT5G11230, AT5G65470, MNS2,
AT3G62560, ARAD1, RWA2, GMII, AT5G14430, AT4G33740, AT4G01210, NHX5, PGSIP6, COBL2, AT4G24530, KOB1, AT3G16200, AT5G27330, GAE6, AT5G36290, AT3G51580, AT1G27930, AT3G30300, AT1G77260, AT1G04910, AT4G25600, AT5G25265, TMN6, MGP4,
UXS4, AT4G34960, AT2G15240, XT2, AT1G62330, AT4G16695, AT3G28490, CSLC6, AT1G69460, GAUT11, AT3G27220, MAN5, AT1G26850, AT1G14010, GAE3, AT3G29070, GAUT9, AT4G37820, AT4G18030, XXT5, AT2G40280, MSR1, AT4G22750, AT5G25100, AT3G60800,
AT2G15730, RRA3, AT2G26680, PRA1.B1, AT5G01710, FUT2, GONST4, AT1G13000, AT4G36660, AT1G08040, FUT12, DEX1, AT3G66654, AT2G01970, AT4G38500, AT5G16890, AT2G28310, UXS1, MUR3, GAUT10, AT3G26370, TSD2, MNS3, AT1G64650, P4H5,
CSLA02, AT1G29060, FUT8, IRX14, AT3G48820, AT2G34300, KEA4, AT3G55920, AT1G29470, AT3G24040, AT5G13500, QUA3, XYLT, FUT3, AT4G25870, AT4G38040, p24beta2, GAE2, AT4G35810, AT4G10140, AT1G19430, SARA1A, AT2G47320, AT3G56750, GTR1,
AT1G63420, AT4G20460, AT5G37310, GAUT1, QSOX2, AT5G11730, AT5G61240, AT4G14360, QSOX1, P4H2, AT1G21370, AT3G28480, FUT6, DUR, VP2, AT1G51540, AT1G53710, AT4G24805, AT4G32390, QUL2, MEE25, AT1G26690, AT1G62305, AT1G27200, AT4G35820,
AT3G56820, AT1G29310, GOS11, AT5G04480, NKS1, RGP1, MEMB11, XEG113, APY2, AT3G23300, GAE5, AT1G65820, TMN7, AT2G03290, AT1G77370, TMN1, FT1, MNS1, AT1G21480, NPC1, TBL32, CGL1, AT5G06660, AT1G72480, MSR2,
AT4G36790, AT4G27720, AT1G14670, CYP71A25, AT2G01070, FUT13, TBL23, AT1G20270, AT1G52420, AT2G04280, AT4G17430, TBL16, AT5G18900, AT5G66060, AT1G76270, FUT4, SAR2, CSLC04, GAE1, AT2G38840, MUR4, AT2G32580, AT1G05720, AT1G64385, AT3G27230,
MGP2, GAUT7, AT2G22795, PMP, AT4G33910, AT5G18850, PGSIP2, GAUT4, AT3G49720, AT5G64030, NHX6, YLS7, FUT11, AT5G35160, GOS12, SAR1B, AUD1, QUA1

GO term: Golgi cisterna
Any of the thin, flattened membrane-bounded compartments that form the central portion of the Golgi complex.
Identifier: GO:0031985
Synonyms: Golgi apparatus cisterna
Parent terms: is a Golgi apparatus subcompartment; part of Golgi stack
Child terms with annotated genes: Golgi cis cisterna (45); Golgi trans cisterna (87); Golgi medial cisterna (60); Golgi cisterna membrane (41)
